extracellular region (part 1 of 2)
Arabidopsis thaliana, Gene Ontology annotations

The space external to the outermost structure of a cell. For cells without external protective or external encapsulating structures this refers to space outside of the plasma membrane. This term covers the host cell environment outside an intracellular parasite.

Identifier: GO:0005576
Synonyms: extracellular
Parent terms: is a cellular anatomical structure
Child terms with annotated genes: external encapsulating structure (688); extracellular organelle (13); apoplast (521)
Aspect: cellular component
Further genes annotated only to more specific terms: 498
Evidence codes: EXP inferred from experiment; HDA high-throughput direct assay; IBA biological aspect of ancestor; IC inferred by curator; IDA direct assay; IEA electronic annotation; IMP mutant phenotype; ISM sequence model; ISS sequence or structural similarity; RCA reviewed computational analysis; TAS traceable author statement

Genes annotated directly (285):
- ABCB11: located in, HDA PMID:28887381
- ABCB12 (P-glycoprotein 12): located in, HDA PMID:28887381
- ACBP3: located in, IDA PMID:16231156; IEA; ISM
- ACD32.1: located in, HDA PMID:28887381
- ACLA-3: located in, HDA PMID:28887381
- ACX3: located in, HDA PMID:28887381
- ADL6: located in, HDA PMID:28887381
- AIR12: located in, TAS PMID:10080694
- ALB1: located in, HDA PMID:28887381
- AMI1: located in, HDA PMID:28887381
- AMY1 (alpha-amylase-like protein): located in, TAS PMID:15637061; ISM
- AMY2 (alpha-amylase-like 2): located in, TAS PMID:15637061; ISM
- AOC4: located in, HDA PMID:28887381
- APA1: located in, HDA PMID:28887381; ISM
- APX1: located in, HDA PMID:28887381
- ARA-2: located in, HDA PMID:28887381
- ARA12 (Subtilase family protein): is active in, IBA | located in, IDA PMID:12413398; ISM
- ARFA1F: located in, HDA PMID:28887381
- AT1G01170: located in, HDA PMID:28887381
- AT1G01320: located in, HDA PMID:28887381
- AT1G01910: located in, HDA PMID:28887381
- AT1G02080: located in, HDA PMID:28887381
- AT1G02305: is active in, IBA | located in, HDA PMID:28887381; ISM
- AT1G03220: located in, HDA PMID:28887381; IEA; ISM
- AT1G03230: located in, HDA PMID:28887381; IEA; ISM
- AT1G03740: located in, HDA PMID:28887381
- AT1G04040: located in, HDA PMID:28887381
- AT1G04350: located in, HDA PMID:28887381
- AT1G04420: located in, HDA PMID:28887381
- AT1G04480: located in, HDA PMID:28887381
- AT1G04810: located in, HDA PMID:28887381
- AT1G04850: located in, HDA PMID:28887381
- AT1G05150: located in, HDA PMID:28887381
- AT1G05320: located in, HDA PMID:28887381
- AT1G05520: located in, HDA PMID:28887381
- AT1G05720: located in, HDA PMID:28887381
- AT1G06000 (UDP-Glycosyltransferase superfamily protein): located in, HDA PMID:28887381
- AT1G06020: located in, HDA PMID:28887381
- AT1G06030: located in, HDA PMID:28887381
- AT1G06550: located in, HDA PMID:28887381
- AT1G06650: located in, HDA PMID:28887381
- AT1G06690: located in, HDA PMID:28887381
- AT1G07070: located in, HDA PMID:28887381
- AT1G07440: located in, HDA PMID:28887381; ISM
- AT1G07450: located in, HDA PMID:28887381
- AT1G07660: located in, HDA PMID:28887381
- AT1G07750: located in, HDA PMID:28887381
- AT1G07820: located in, HDA PMID:28887381
- AT1G08110: located in, HDA PMID:28887381
- AT1G08360: located in, HDA PMID:28887381
- AT1G09130: located in, HDA PMID:28887381
- AT1G09200: located in, HDA PMID:28887381
- AT1G09310: located in, HDA PMID:28887381
- AT1G09330: located in, HDA PMID:28887381
- AT1G09590: located in, HDA PMID:28887381
- AT1G09640: located in, HDA PMID:28887381
- AT1G09690: located in, HDA PMID:28887381
- AT1G10580: located in, HDA PMID:28887381
- AT1G10590: located in, HDA PMID:28887381
- AT1G10865: located in, HDA PMID:28887381
- AT1G11330: located in, HDA PMID:28887381; ISM
- AT1G11360: located in, HDA PMID:28887381
- AT1G11820: located in, HDA PMID:28887381; ISM
- AT1G11860: located in, HDA PMID:28887381
- AT1G12050: located in, HDA PMID:28887381
- AT1G12080: located in, HDA PMID:28887381
- AT1G12230: located in, HDA PMID:28887381
- AT1G12250: located in, HDA PMID:28887381; ISM
- AT1G12310: located in, HDA PMID:28887381
- AT1G12470: located in, HDA PMID:28887381
- AT1G12800: located in, HDA PMID:28887381
- AT1G13470: located in, HDA PMID:28887381
- AT1G13930 (oleosin-B3-like protein): located in, HDA PMID:28887381
- AT1G14345: located in, HDA PMID:28887381
- AT1G14450: located in, HDA PMID:28887381
- AT1G14670: located in, HDA PMID:28887381
- AT1G14910: located in, HDA PMID:28887381
- AT1G14950: located in, HDA PMID:28887381
- AT1G15120: located in, HDA PMID:28887381
- AT1G15140: located in, HDA PMID:28887381
- AT1G15250: located in, HDA PMID:28887381
- AT1G15290: located in, HDA PMID:28887381
- AT1G15470: located in, HDA PMID:28887381
- AT1G15540: located in, HDA PMID:28887381
- AT1G22885: located in, ISM; RCA PMID:30715439
- AT1G22890: located in, RCA PMID:30715439
- AT1G23240 (Caleosin-related family protein): located in, IDA PMID:11431566; IEA
- AT1G31450: is active in, IDA PMID:33790463; IBA | located in, IEA; ISM
- AT1G47485: is active in, IBA | located in, IC PMID:18315543
- AT1G50650: is active in, IBA | located in, IDA PMID:28696222; IEA; ISM
- AT1G75880 (SGNH hydrolase-type esterase superfamily protein): is active in, IBA | located in, IMP PMID:11431566; IEA; ISM
- AT1G75890: is active in, IBA | located in, IMP PMID:11431566; IEA
- AT1G75900: is active in, IBA | located in, IMP PMID:11431566; IEA
- AT1G75920 (GDSL-like Lipase/Acylhydrolase superfamily protein): is active in, IBA | located in, IMP PMID:11431566; IEA
- AT1G78830: located in, EXP PMID:23738689; IEA; ISM
- AT1G78860: located in, EXP PMID:23738689; IEA; ISM
- AT2G31090: is active in, IBA | located in, IDA PMID:26071531; IEA
- AT2G33370: located in, HDA PMID:28887381
- AT2G35615: is active in, IDA PMID:33790463; IBA | located in, IEA; ISM
- AT3G10930: located in, IDA PMID:28586470
- AT3G21920: is active in, IBA | located in, IDA PMID:11431566; IEA; ISM
- AT3G23450: located in, IDA PMID:30753577
- AT3G24100: located in, IDA PMID:30753577
- AT3G27360: located in, HDA PMID:28887381
- AT3G45930: located in, HDA PMID:28887381
- AT3G46320: located in, HDA PMID:28887381
- AT3G53730 (Histone superfamily protein): located in, HDA PMID:28887381
- AT4G20670: is active in, IBA | located in, IDA PMID:11431566; IEA; ISM
- AT4G34480: located in, EXP PMID:9188482; IEA; ISM
- AT5G00585: located in, RCA PMID:30715439
- AT5G10390 (Histone superfamily protein): located in, HDA PMID:28887381
- AT5G10400: located in, HDA PMID:28887381
- AT5G21100: located in, IEA; ISS; ISM
- AT5G44565: located in, RCA PMID:30715439
- AT5G44567: located in, RCA PMID:30715439
- AT5G44568: located in, RCA PMID:30715439
- AT5G44570: located in, ISM; RCA PMID:30715439
- AT5G44572: located in, ISM; RCA PMID:30715439
- AT5G44574: located in, RCA PMID:30715439
- AT5G44575: located in, RCA PMID:30715439
- AT5G44578: located in, ISM; RCA PMID:30715439
- AT5G44580: located in, RCA PMID:30715439
- AT5G44582: located in, ISM; RCA PMID:30715439
- AT5G44585: located in, RCA PMID:30715439
- AT5G58810: is active in, IBA | located in, ISS; IEA
- AT5G59690: located in, HDA PMID:28887381
- AT5G59970: located in, HDA PMID:28887381
- AT5G65360 (Histone superfamily protein): located in, HDA PMID:28887381
- ATE1: located in, HDA PMID:28887381
- AVP1: located in, HDA PMID:28887381
- AXS2: located in, HDA PMID:28887381
- BRS1: located in, IDA PMID:16123046; IEA; ISM
- BSK4: located in, HDA PMID:28887381
- BSL2: located in, HDA PMID:28887381
- c-NAD-MDH1: located in, HDA PMID:28887381
- CCR1: located in, IDA PMID:31812689; IEA
- CDC5: located in, HDA PMID:28887381
- CDEF1: located in, IDA PMID:19996150; IEA; ISM
- CJD1: located in, HDA PMID:28887381
- CKX5: located in, TAS PMID:12721786; IEA; ISM
- CLP2: located in, HDA PMID:28887381
- CLPP5 (nuclear encoded CLP protease 5): located in, HDA PMID:28887381
- CPN10: located in, HDA PMID:28887381
- CRB: located in, HDA PMID:28887381
- CRT1b: located in, HDA PMID:28887381
- CRT3: located in, HDA PMID:28887381
- CuAO1: located in, IDA PMID:23915037; ISM
- CXXS1: located in, HDA PMID:28887381
- CYP5: located in, EXP PMID:10189705; IEA
- CYP71B2: located in, HDA PMID:28887381
- CYP71B28: located in, HDA PMID:28887381
- CYP71B29: located in, HDA PMID:28887381
- DCP1: located in, HDA PMID:28887381
- DELTA-VPE (delta vacuolar processing enzyme): is active in, IBA | located in, IDA PMID:15705955; IEA
- DET3: located in, HDA PMID:28887381
- DL1C: located in, HDA PMID:28887381
- EC1.1: is active in, IBA | located in, IDA PMID:23180860; IEA; ISM
- EC1.2: is active in, IBA | located in, IDA PMID:23180860; IEA; ISM
- EC1.3: is active in, IBA | located in, IDA PMID:23180860; IEA; ISM
- EC1.4: is active in, IBA | located in, IDA PMID:23180860; IEA; ISM
- EC1.5: is active in, IBA | located in, IDA PMID:23180860; IEA
- ECA1 (ER-type Ca2+-ATPase 1): located in, HDA PMID:28887381
- ECA4: located in, HDA PMID:28887381
- EFE: located in, HDA PMID:28887381
- EIF2 GAMMA: located in, HDA PMID:28887381
- EIF4B2: located in, HDA PMID:28887381
- ELF5A-1: located in, HDA PMID:28887381
- emb2004: located in, HDA PMID:28887381
- emb2171: located in, HDA PMID:28887381
- emb2386: located in, HDA PMID:28887381
- emb2394: located in, HDA PMID:28887381
- ERF1-2: located in, HDA PMID:28887381
- EXL4: is active in, IBA | located in, IMP PMID:11431566; IEA; ISM
- EXL6: is active in, IBA | located in, IMP PMID:11431566; IEA
- EXO70E2: located in, IDA PMID:21193573; IEA
- FLA9: located in, HDA PMID:28887381
- FTSH8: located in, HDA PMID:28887381
- GAPA-2: located in, HDA PMID:28887381
- GAPC2 (glyceraldehyde-3-phosphate dehydrogenase C2): located in, HDA PMID:28887381
- GLIP1: located in, IDA PMID:16126835; IEA
- GLP9: located in, ISM; ISS PMID:9869400
- GLX1: located in, HDA PMID:28887381
- GR-RBP2: located in, IDA PMID:31812689; IEA
- GRI: located in, IDA PMID:19279211; ISM
- GRP14: located in, IDA PMID:11431566
- GRP16: is active in, IBA | located in, IDA PMID:11431566; ISM
- GRP17: is active in, IBA | located in, IDA PMID:11431566
- GRP18: is active in, IBA | located in, IDA PMID:11431566
- GRP19: is active in, IBA | located in, IDA PMID:11431566
- GRP4: located in, IDA PMID:31812689; IEA
- GRP7 (cold, circadian rhythm, and rna binding 2): located in, IDA PMID:31812689; IEA
- GSTF6: located in, HDA PMID:28887381
- GSTF7: located in, HDA PMID:28887381
- H2AXA: located in, HDA PMID:28887381
- HCAR: located in, HDA PMID:28887381
- HIS4: located in, HDA PMID:28887381
- Hop1: located in, HDA PMID:28887381
- HTB1: located in, HDA PMID:28887381
- HTH: located in, ISM; ISS PMID:12904212
- IDA: is active in, IBA | located in, IDA PMID:12972671; IEA; ISM; ISS PMID:12972671
- iPGAM1: located in, HDA PMID:28887381
- IQD28: located in, HDA PMID:28887381
- KAB1: located in, HDA PMID:28887381
- KEA1: located in, HDA PMID:28887381
- LIN2: located in, HDA PMID:28887381
- LIP1: located in, TAS PMID:16226259; IEA; ISM
- LIP2 (lipoyltransferase 2): located in, HDA PMID:28887381
- LPA1 (tetratricopeptide repeat (TPR)-containing protein): located in, HDA PMID:28887381
- LPLAT1: located in, HDA PMID:28887381; ISM
- LURE1.1: located in, EXP PMID:23271953; IEA; ISM
- LURE1.2 (Putative membrane lipoprotein): located in, EXP PMID:23271953; IEA; ISM
- LURE1.3: located in, EXP PMID:23271953; IEA; ISM
- LURE1.4: located in, EXP PMID:23271953; IEA; ISM
- LURE1.5: located in, EXP PMID:23271953; IEA; ISM
- M10 (late embryogenesis abundant protein (M10) / LEA protein M10): located in, ISM; ISS PMID:10394954
- MAC3A: located in, HDA PMID:28887381
- MAN7: located in, EXP PMID:23461773; IEA; ISM
- MAP1C: located in, HDA PMID:28887381
- MCCA: located in, HDA PMID:28887381
- MEE4: located in, HDA PMID:28887381
- MEE5: located in, HDA PMID:28887381
- MLO2: located in, HDA PMID:28887381
- NF-YC9: located in, HDA PMID:28887381
- NPQ1: located in, HDA PMID:28887381
- PBE1: located in, HDA PMID:28887381
- PCR1 (PLANT CADMIUM RESISTANCE 1): located in, HDA PMID:28887381
- PDF1 (protodermal factor 1): located in, TAS PMID:10483121
- PDS1: located in, HDA PMID:28887381
- PEX11C (peroxin 11c): located in, HDA PMID:28887381
- PHB2: located in, HDA PMID:28887381
- PIP1C: located in, HDA PMID:28887381
- PLA2-ALPHA: located in, EXP PMID:20696912; IEA; ISM
- PMD2: located in, HDA PMID:28887381
- PME1: located in, ISS PMID:8666246; ISM
- PME2 (pectin methylesterase 2): located in, ISS PMID:8666246
- PMEPCRA: located in, HDA PMID:28887381
- POR C: located in, HDA PMID:28887381
- PP2AA3 (protein phosphatase 2A subunit A3): located in, HDA PMID:28887381
- PSAD-2: located in, HDA PMID:28887381
- PSAO: located in, HDA PMID:28887381
- PSB27: located in, HDA PMID:28887381
- PSBP-1: located in, HDA PMID:28887381
- RA-5: located in, HDA PMID:28887381
- RAB11c: located in, HDA PMID:28887381
- RABA3: located in, HDA PMID:28887381
- RBP45B: located in, HDA PMID:28887381
- RGF1: is active in, IBA | located in, IDA PMID:20798316; IEA
- RGF2: is active in, IBA | located in, ISS; IEA; ISM; ISS PMID:20798316
- RGF3: is active in, IBA | located in, ISS; IEA; ISM; ISS PMID:20798316
- RGF4: located in, ISS; IEA; ISS PMID:20798316
- RGF5: located in, IEA; ISS PMID:20798316
- RGF6: located in, IEA; ISM; ISS PMID:20798316
- RGF7: located in, ISS; IEA; ISM; ISS PMID:20798316
- RGF9: located in, IEA; ISS PMID:20798316
- RHON1: located in, HDA PMID:28887381
- RNS1: is active in, IBA | located in, IDA PMID:9880376; ISM
- RPL4: located in, HDA PMID:28887381
- RPS15: located in, HDA PMID:28887381
- RPT5B: located in, HDA PMID:28887381
- SAC52: located in, HDA PMID:28887381
- SAM1: located in, HDA PMID:28887381
- SD1-13: located in, HDA PMID:28887381; ISM
- SDH6: located in, HDA PMID:28887381
- SEC22: located in, HDA PMID:28887381
- SIRANBP: located in, HDA PMID:28887381
- SNRK2.4: located in, HDA PMID:28887381
- SRC2: located in, HDA PMID:28887381
- STOMAGEN: located in, EXP PMID:20007289; EXP PMID:20010603; IEA; ISM
- STP1: located in, HDA PMID:28887381
- THM1: located in, HDA PMID:28887381
- TIC110 (translocon at the inner envelope membrane of chloroplasts 110): located in, HDA PMID:28887381
- TIF3H1: located in, HDA PMID:28887381
- TMK1: located in, ISS PMID:1332795
- TMN1: located in, HDA PMID:28887381; ISM
- TOC33: located in, HDA PMID:28887381
- TPR4: located in, HDA PMID:28887381
- TUA4: located in, HDA PMID:28887381
- TWN2: located in, HDA PMID:28887381
- VAD1: located in, HDA PMID:28887381
- VAP27-2: located in, HDA PMID:28887381
- VIK: located in, HDA PMID:28887381
- VPS41: located in, HDA PMID:28887381
- WHY1: located in, HDA PMID:28887381
- XBCP3: located in, HDA PMID:28887381; ISM
- XTH4: located in, IDA PMID:1400418; ISM

Genes annotated directly: located in, ISM (1736):
M17, AT3G23750, AT5G07430, AT3G47540, AT4G03930, AGP30, AT2G13510, AT3G57630, AT2G19130, AT1G24480, AT2G24280, AT5G60710, AT3G05975, AT5G09670, SWEET1, RLP41, ATPMEPCRD, AT5G55410, AT5G44230, AT5G14850, AT5G26300, AT3G43670, AT5G12236, AT3G13437, AT4G20040,
AT1G45015, AT5G11420, AT5G62340, AT2G46620, AT5G27830, AT5G01260, AT5G27710, AT4G29980, AT4G02655, AT1G18871, RK1, AT1G77790, GXM2, CRK31, AT2G31050, SESA1, AT5G07620, CYP76C3, AT3G02900, AT4G18340, AT5G27410, AT4G09467, AT5G20390, AT1G10640, AT1G57590,
AT3G09405, AT1G71950, AT1G43667, AT2G01610, AT4G30880, LPR2, AT3G61750, AT3G53075, AT5G49750, RLP28, ENODL5, GER3, AT3G01329, AT3G15480, P4H2, AT1G62220, AT2G34100, AT3G16530, XTH14, AT5G12960, AT2G30700, AT1G61400, AT1G06250, KTI1, THE1,
AT4G24760, TBL5, AT5G20790, AT2G24420, AT4G31110, AT5G49215, AT2G24170, AT3G24465, AT4G11190, RLP19, AT1G60060, sks10, AT5G40900, AT5G28050, AT3G43740, AT1G53285, AT5G18630, BGAL5, AT3G59080, AT1G70280, AT2G25570, AT1G02660, CYP704A1, BGLU34, TMN6,
AT4G27400, LAC3, AT3G42153, AT3G09190, SESA3, AT4G25433, AT4G33390, AT2G42290, AT5G50150, AT2G40113, AT5G60380, AT1G22750, AT2G20515, AT1G34792, AT2G21160, AT1G19715, AT4G13710, DR4, AT5G38197, UCC2, CRK36, AT3G62060, CRK37, AT1G23880, TLP1,
AT1G14430, AT1G29980, ATL9, AT1G75125, AT2G44210, AT2G44920, AT2G36670, AT2G10557, AT1G02360, AT4G08160, AT3G44755, GC4, A/N-InvC, XTH15, iqd32, AT3G17150, SAH7, LTP, AT3G07470, AT1G68875, AT1G04300, ENODL16, AT1G04560, AT4G38700, PDLP6,
KUP5, sks11, AT2G25270, AT5G20860, YAK1, AT1G54860, AT3G03890, AT1G33470, AT1G29140, AT2G40004, CXE16, AT2G47115, AT5G18900, AT1G78230, AT4G25610, AT1G66850, AT3G08650, AT3G04150, RLP24, AT3G50620, TGG2, AT1G10190, AT4G17370, AT4G38690, XTH24,
AT4G10210, CYP96A5, CRK7, AT2G16630, NANA, AT1G62210, AT5G27430, AT5G41060, AT5G07475, AT2G34930, CKI1, AT3G51720, RLP21, AT3G09410, AT1G75050, AT2G33850, AT1G08210, CT-BMY, AT4G40011, AT5G58090, WAVH1, AT3G52640, ENODL3, AT4G32110, AT2G46930,
AT3G45410, AT5G01015, AT2G20595, AT1G65510, AT1G13610, AT4G12510, AT1G05650, MIF3, ZIP5, AT1G59970, AT5G19110, MUM2, AT3G55230, AT3G62110, AT4G00960, AT2G18340, AT5G44550, AT1G44130, AT1G36640, AT5G05030, AT1G12100, XTH17, AT5G12950, AT4G19370, AT3G11640,
LTP5, AT1G62290, AT5G52180, AT1G69100, AT3G53980, AT3G12150, EARLI1, AT4G11950, AT1G02816, AT2G47630, AT1G35035, CYP94B2, ADPG1, AT5G64030, AT1G54775, GulLO1, AT5G67130, LAC11, AT1G67000, AT5G50520, AT4G02880, AT3G28480, AT5G58412, AT2G27340, ENODL14,
AT1G61360, RLP1, AT2G44290, DIR1, AT4G27435, AT1G05700, AT3G14470, AT2G41400, RLP53, AT1G65570, LTP3, AT3G01270, MEE39, CYP722A1, BXL3, AT2G15460, AT1G45243, AT3G46420, AT4G01890, AT4G27290, AT1G67750, AT5G48750, AT5G43570, AT5G26740, AT1G65486,
AT2G04062, AT3G29300, AT4G33860, BXL2, AT3G08680, AT5G36920, AGP31, BXL1, OSM34, CRK19, ENDO2, AT1G56145, AT2G26440, AT1G21670, CYP96A2, GLR3.4, TOM2A, AT1G11370, GDAP1, AT1G21680, AT3G04970, AT4G19420, AT3G44718, CYP702A2, SRF8,
AT1G09870, OSH1, APRL6, XTH18, AT1G34300, ENODL22, PME5, GLP7, CYP71A18, AT1G21925, AT4G26170, AT3G27400, AT4G09780, CYP82F1, AT3G15800, LSD1, CCR4, XTH33, AT1G52060, ENODL15, AT3G46860, AT5G43064, GulLO4, BAM6, AT3G07522,
TIL, sks17, AT4G24204, AT2G39360, AT1G24140, AT5G20165, AT1G80170, AT2G27320, AT1G76955, RIP5, RIP2, RLP48, AT4G32370, TET8, AT1G70130, AT4G23350, BGAL14, YUC11, AT1G63057, AT1G31670, AT3G22180, AT5G38240, AT3G09320, AT2G43660, AT2G04850,
AT3G27200, AT4G15955, C4H, CYP96A4, AT2G16225, AT3G06220, AT5G48430, GLP4, AT3G17350, AT5G59940, AT3G30380, PR5K, AT2G19230, AT2G43870, RLP45, AT3G53070, AT3G13650, FER, AT2G38870, AT5G45450, AT3G61290, AT5G55110, AT4G37250, ASPG1, AT3G19300,
AT5G36805, AT5G22850, AT4G02360, LAC14, AT3G56080, AT5G19230, AT1G19390, AT1G75800, LGT8, ATBFRUCT1, AT5G39910, CRK14, TIP5;1, AT5G63240, AT3G50290, CRK27, RLP37, AT4G22090, CBSX5, AT1G47660, AT2G40310, AT2G02720, RGTA2, AT3G52500, AT4G02410,
NIP7;1, AT2G43610, AT1G43100, AT3G53065, CYP96A15, GLP8, AT3G61810, AT2G34700, AT4G15953, AT5G03030, NET4A, AT5G24790, BGLU35, RLP23, BGAL9, AT3G03350, LTP4, AT2G37870, AT1G51440, AT4G02320, AT5G06740, AT3G55430, AT1G77682, AT1G77370, AT5G20950,
SD2-5, GGT2, AT1G10715, AT1G80290, CYP705A12, AT1G62320, AT5G18470, AT1G66855, AT1G20065, ANX2, AT5G22020, AT3G57380, LAC2, XTH10, AT4G02900, PGIP1, AT5G47350, AT1G09440, NHX1, AT5G43100, IAR1, AT1G29020, AT3G18180, AT1G79720, CYP702A3,
CYP96A1, AT3G60270, AT3G53810, AT3G16850, ENDO5, AT2G24195, AT1G61370, AT2G16730, BGAL11, ANX1, AT5G51170, AT2G47280, AT5G36680, AT4G33830, CYP709B3, AT2G16760, AT4G26880, AT5G10760, AT1G54010, AT5G19100, BG_PPAP, AT2G29790, AT2G45220, AT3G42550, AT1G51920,
AT2G39430, TT10, AT4G13820, AT5G46390, AT3G47660, AT5G35370, AT2G19360, LAC8, NIK1, AT5G17610, AT3G46260, AT1G51860, AT1G52415, AT1G31255, AT1G61565, AT5G23820, XTH29, PMEPCRF, AT1G16850, AT3G05950, AT5G41140, AT5G05598, AT5G23850, FLA6, S1P,
AT1G30350, AT3G46270, CRK16, AT5G37540, AT5G10695, AT4G11540, AT3G19310, AT2G31005, AT1G53080, AT1G20030, AT1G60590, AT4G09466, AT1G34040, LAC5, AT2G37050, AT5G42510, AT-P4H-1, TBL41, AT1G56630, AT5G38940, AT3G22570, AT1G77145, AT1G11410, AT2G39710, AT5G38378,
AT4G08530, XTH12, AT5G20940, XTH31, AT4G28405, AT3G14360, AT1G49740, sks12, AT3G53190, AT5G10770, PMEI1, AT3G23770, AT5G22860, BAM7, AT1G78400, CYP71A28, AT5G23400, CYP705A24, AT4G19410, AT1G16260, SPP1, AT5G19250, IOS1, SKU5, RLP35,
AT5G60630, AT5G61240, AT1G66465, AT2G05530, AT4G37030, ARPN, AT1G11300, RLK902, CRK18, AT2G15470, BGLU6, ATL15, AT4G22640, BGLU13, RXW8, AT5G59260, RLP42, CYP707A3, AT1G26690, LPAT2, AT2G17860, AT1G23330, AT1G49800, AT5G56530, AT1G27135,
AT2G41390, AT3G25490, VEL3, AT1G24485, AT5G62730, AT1G18390, CYP86A8, AT2G37130, AT2G43386, AT3G53050, GLP6, AT1G65950, HSD5, CKX1, AT2G25220, AT1G52910, AT4G32190, AT3G20380, XTH8, AT2G31432, AT2G16505, TT7, LEW3, ZYP1a, RLP44,
AT5G66150, AT5G47530, AT2G28790, AT5G11610, AT3G47400, TET4, TBL43, AT2G12400, MEE48, AT2G43890, AT3G26700, AT1G48970, AT4G08580, SDR4, AT2G42390, LAC10, RLP7, XTH26, AT5G62080, AT4G22650, AT1G05310, AT3G13275, AT4G23500, CHI, AT5G61680,
ASD2, AT2G05790, AT5G15110, ATPMEPCRB, AT4G19740, AT1G45545, AT1G54890, AT5G39645, AT1G34805, AT5G47635, AT5G40020, AT5G04270, AT4G33550, AT3G10720, HWS, HWI1, BGAL1, AT4G24805, AT5G51340, AT2G31100, PG2, AT3G17152, BAM4, BGLU41, MOS1,
AT1G32280, AT3G13510, ALE2, AT2G36710, AT4G33600, CYP710A1, AT3G05460, AT4G10465, AT1G52310, WTF1, AT1G11280, RSW3, AT3G05220, AT1G78850, AT2G19000, CKX3, AT2G44850, AT3G07830, AT5G13900, AT3G59440, AT3G17520, AT2G23900, AT5G14030, AT2G01210, AT3G57620,
AZI1, AT3G05470, CYP96A10, AT5G63180, AT3G60370, AT3G11325, AT4G22520, AT5G35960, UNE5, CYP51G1, GLR3.5, AT3G49270, AT2G38370, XTH19, AT3G03826, MT3, AT2G46495, AT5G38210, AT2G20835, AT5G50290, AT3G62730, AT5G51500, AT1G34060, AT3G28780, AT5G22799,
AT5G01050, AT1G34825, AT1G67410, BAM5, AT2G37240, AT4G26830, EMB1290, AT1G77650, GRP3S, BGLU15, QRT3, AT2G47550, KUP9, XTH32, AT1G10050, BGLU43, AT3G16940, AT3G56310, AT1G52630, sks8, AT3G09035, AT3G16670, CYP94C1, AT1G08050, AT1G32583,
AT2G24950, AT1G72500, AT3G04170, QRT1, AT2G36695, AT1G53282, AT3G54780, AT5G60270, CYP71B16, AT4G12500, AT3G61280, RXF12, CYP71A16, AT4G11402, AT3G59850, AT2G43600, SWEET7, AT3G07840, AT1G19110, AT1G24147, AT5G42930, AT1G11915, SESA4, AT3G57790, AT5G63063,
PDCB3, CYP705A33, AT1G73620, AT2G24040, WAK5, AT2G44240, DGR2, AT3G46570, AT4G14290, DNF, AT4G18253, AT2G44250, AT2G20619, ERS2, AT1G25510, TTL, AT1G69730, XTH7, FAO3, AT2G03505, AT1G03890, AT4G12890, SIRB, AT1G71110, AT1G73325,
LECRKA4.1, BGAL3, SQP1, AT1G74820, AT2G47370, SARK, FH4, AT2G32415, AT3G55790, BCB, AT1G58248, XTH5, AT1G68220, PDLP2, sks16, AT5G59500, AT5G05960, AT1G03290, AT5G41870, AT1G34200, AT3G58130, AT1G45010, AT3G24230, FACE2, AT1G31710,
AT2G46060, AT5G67050, GGT1, AT5G53490, AT3G01880, HINT 2, AT3G26140, AT4G24290, RIP4, AT4G18490, VGDH1, AT1G06135, AT3G62710, AT3G53080, AT2G02455, GATL3, AT3G23760, AT4G09464, AT2G20618, AT4G36050, AT5G39110, AT3G48205, SSL1, AT5G55680, AT5G34908,
AT1G71690, AT5G60650, CYP705A18, RMR1, AT1G55210, ALPHA-VPE, AT5G38195, BGAL12, AT1G22900, AT2G41640, AT3G27270, AT4G23930, AT5G36210, PR5, B120, AT4G11210, AT5G59700, AT2G19802, AT3G21340, AT5G43066, AT5G51490, AT2G21110, AT2G43780, XYL1, XTH3
